ZKSCAN8 (zinc finger with KRAB and SCAN domains 8)
Homo sapiens, ChEA3 tissue library, lymphatic

Content: genes co-expressed with the factor in samples of this tissue

Co-expressed genes (299):
SLFN12L, ARHGEF6, CD96, HELZ, CRACR2A, SOS1, KCTD7, EXOC2, GPR174, RIMOC1, TRAPPC11, LPXN, MPZL3, DPF2, AC013264.1, UBE3B, CLDND1, CBLL1, TGOLN2, GIT2, NLRC3, SPDYE8, NCR2, HIF1AN, ABHD13,
CXCR6, SACM1L, PCIF1, MAML1, SELPLG, RP11-452D12.1, GPR15, TRGV7, RBPJ, SH2D1B, TTC31, IL2RG, HPS3, FAM120B, TBC1D31, STAT4, AP2B1, PREX1, ZNF687, PTPN22, TPP2, JAML, CD40LG, KLHL28, TXK,
STAT1, TAPBP, NCR1, SLF1, GBP5, RP11-526D8.11, NCOA2, ERAP1, FGD3, PTPN4, MSANTD4, CCDC97, RP11-615J4.4, TDP1, AQR, SLC4A10, HCFC1, INPP4A, EYA3, KIAA0825, SPDYE9, SLA, RNF4, YWHAZ, DAZAP2,
ELOVL6, TADA1, GPR68, ENTPD1, STN1, DCLRE1C, ZNF33A, POLH, CENPL, DDHD1, SCYL3, IRF9, TRGV9, PIK3CD, GAB3, TRIM21, UEVLD, DOCK2, BMAL1, DHX35, ZSCAN25, MFNG, SPDYE21, SEPTIN7P1, CBLB,
IST1, SPDYE11, EMBP1, TRAF3IP3, ATP8B4, LDHAL6CP, DUSP18, RAPGEF6, C5orf58, RUNX2, PTGDR, BIN2, EFCAB8, EXOSC3P1, HLA-A, SLC35D1, RP11-705C15.2, OXNAD1, TMIGD2, SRCAP, TOMM20P2, C1GALT1, TEX30, CELF2, GPR132,
RP11-5N19.3, PRF1, FYCO1, KLF12, RNF34, SEPSECS, NCR3, FAM217B, AC092881.1, RBL2, ARL14EP, KIT, TMEM229B, PRAM1, DCAF11, MARS2, SF3A3P2, SAMD9, RPSAP6, CD53, NPIPB9, KLRB1, XRN1, LCP1, GBP4,
GPR75, SLC25A40, NBPF2P, RP11-484D2.3, DDX60, COLQ, PTPN7, NMUR1, ZNF142, AC092580.1, SPCS2P4, MMS22L, TES, FBXO38, SHPRH, RP4-742C19.12, EMSY, RP11-402J7.2, CD58, TYRO3P, CENPCP1, RORC, SPN, EXOC8, FAM169A,
IL16, RAC2, RCBTB2, MYL12A, STK26, MAP3K7, CXCR3, KARS1P1, PRH1, ATF7IP, RP11-667M19.9, PARP9, TRGC1, AC254944.1, GPR171, ZNF654, GVINP1, GMCL1, RAB8B, PIGM, HMGN2P17, ZNF304, HACD4, AC096582.9, TRAF6,
MRFAP1L1, BCAS2P2, CENPK, MTBP, TINF2, IL18RAP, MYD88, ANKRD27, TOX4, YWHAEP7, SIGLEC7, IL12RB1, SLC35G6, SLFN13, ZBTB16, MBNL1, MTND5P26, RP11-252I14.2, KCNAB2, KAT7, FYTTD1, ZCCHC4, RPUSD3, RP1-145M24.1, HSH2D,
AC069063.2, ACP6, MED12, PIGS, PIGV, LCP2, NRM, RPS6KA5, ELP1, EEF1A1P14, GPATCH8, FCER1G, ARHGDIB, POC1B, MOB3A, RP11-295B17.6, SRMP2, RTP4, EEF1A1P3, TEC, GOT2P3, CENPC, ZKSCAN4, MAT2B, CCNDBP1,
EIF5A2, C5orf22, PARP11, AP000350.10, PRKCQ, ZNF619, SH3GL1P1, CMTM6, SLC25A35, AK3P5, PDE4D, PAK2, VTI1A, CASP2, ATF7IP2, RP11-61L23.2, ZNF207, POGLUT2, B3GALT2, UBE4A, MEI1, PMS2P5, SKAP1, ZNF292, HTATSF1P2,
G3BP1, ANP32E, ARHGAP15, LATS1, RP11-217O12.1, EML4, GNLY, UBE2L6, CEP43, DCUN1D1, UBR2, HENMT1, STK17B, LTA4H, HLA-H, TC2N, PIK3R5, WDFY2, CARD17P, SP4, HERC6, S100PBP, ID2, CKLF-CMTM1
